Set: V(D)J Recombination
Species: Homo sapiens
Database: Enrichr library Elsevier Pathway Collection
Set type: genes taking part in a curated pathway
Resource: http://www.transgene.ru/disease-pathways/

Genes (12):
XRCC4, XRCC6, LIG4, DCLRE1C, RAG2, DNTT, RAG1, DNTTIP1, PRKDC, DNTTIP2, NHEJ1, XRCC5
